Organism: Homo sapiens
Source: Enrichr library DSigDB
Set type: genes related to a drug: targets, kinase assay hits, perturbation signatures and literature links
Resource: http://tanlab.ucdenver.edu/DSigDB/DSigDBv1.0/

Genes (20):
- BAZ2B (bromodomain adjacent to zinc finger domain 2B)
- CASP3 (caspase 3)
- CACNA1B (calcium voltage-gated channel subunit alpha1 B)
- APBA1 (amyloid beta precursor protein binding family A member 1)
- BCL2 (BCL2 apoptosis regulator)
- ATP8A2 (ATPase phospholipid transporting 8A2)
- GRK2 (G protein-coupled receptor kinase 2)
- CDT1 (chromatin licensing and DNA replication factor 1)
- HPSE (heparanase)
- OPTN (optineurin)
- CTDSP1 (CTD small phosphatase 1)
- BBS9 (Bardet-Biedl syndrome 9)
- NFKB2 (nuclear factor kappa B subunit 2)
- ISYNA1 (inositol-3-phosphate synthase 1)
- IL6 (interleukin 6)
- GPX1 (glutathione peroxidase 1)
- POLD4 (DNA polymerase delta 4, accessory subunit)
- SLC7A1 (solute carrier family 7 member 1)
- TNF (tumor necrosis factor)
- CBL (Cbl proto-oncogene)

Gene list: hesperidin BOSS
